# SAR502250

Organism: Homo sapiens
Source: Probes & Drugs

Targets (5):
- GSK3A (glycogen synthase kinase 3 alpha): biochemical pActivity 7.92
- CYP2D6 (cytochrome P450 family 2 subfamily D member 6 (gene/pseudogene)): biochemical pActivity 4.4
- GSK3B (glycogen synthase kinase 3 beta): biochemical pActivity 7.92
- CYP1A2 (cytochrome P450 family 1 subfamily A member 2): biochemical pActivity 4.53
- CSNK1A1 (casein kinase 1 alpha 1): biochemical pActivity 5.82
